Organism: Mus musculus
Source: miEAA, miRBase Seed family mature

microRNAs (3):
mmu-miR-466b-5p, mmu-miR-466c-5p, mmu-miR-466o-5p

microRNA set: GAUGUGU
